GO term: insulin binding
Species: Bos taurus
Database: Gene Ontology annotations
Description: Binding to insulin, a polypeptide hormone produced by the islets of Langerhans of the pancreas in mammals, and by the homologous organs of other organisms.
Identifier: GO:0043559
Parent terms: is a protein binding; is a peptide hormone binding
Aspect: molecular function
Evidence codes: IEA electronic annotation

Genes annotated directly (1):
- IDE (insulin degrading enzyme): enables, IEA
